branchiootic syndrome
Homo sapiens, DISEASES (Jensen lab), knowledge channel; confidence from 1 to 5

A syndrome characterized by malformations of the outer, middle and inner ear and branchial and renal malformations. Mutations of the EYA1, SIX1 and SIX5 genes are associated with the syndrome.

Identifier: DOID:0060232
Synonyms: BOR; BO syndrome; Branchiootic dysplasia
Parent terms: is a branchiootorenal syndrome

Genes annotated directly (3):
- SIX5 (SIX homeobox 5): confidence 5, MedlinePlus
- EYA1 (EYA transcriptional coactivator and phosphatase 1): confidence 5, MedlinePlus
- SIX1 (SIX homeobox 1): confidence 5, MedlinePlus
